Organism: Saccharomyces cerevisiae
Source: YeastEnrichr library PPI Hubs BioGRID 2018
Set type: interaction partners of the named gene

Genes (61):
- HEK2 (Hek2p)
- NIP1 (translation initiation factor eIF3 core subunit c)
- PAT1 (deadenylation-dependent mRNA-decapping factor PAT1)
- BRR2 (ATP-dependent RNA helicase BRR2)
- SBP1 (Sbp1p)
- SRO9 (Sro9p)
- CBF5 (pseudouridine synthase CBF5)
- VAM6 (Vam6p)
- SNP1 (U1 snRNP complex subunit SNP1)
- RRP17 (rRNA-processing protein RRP17)
- PWP2 (snoRNA-binding rRNA-processing protein PWP2)
- HSP82 (Hsp90 family chaperone HSP82)
- RIO2 (protein kinase RIO2)
- SPT16 (chromatin-remodeling protein SPT16)
- SCP160 (Scp160p)
- NAF1 (RNA-binding snoRNP assembly protein)
- PUF3 (mRNA-binding protein PUF3)
- ASK1 (Ask1p)
- PRP4 (U4/U6-U5 snRNP complex subunit PRP4)
- SPB4 (ATP-dependent RNA helicase SPB4)
- SLF1 (Slf1p)
- ECM29 (Ecm29p)
- SSB2 (Hsp70 family ATPase SSB2)
- SSC1 (Hsp70 family ATPase SSC1)
- TCB3 (Tcb3p)
- UTP10 (snoRNA-binding rRNA-processing protein UTP10)
- RPN10 (proteasome regulatory particle base subunit RPN10)
- UBP3 (mRNA-binding ubiquitin-specific protease UBP3)
- RLI1 (Fe-S cluster-binding ribosome biosynthesis protein)
- TOM1 (E3 ubiquitin-protein ligase TOM1)
- NOC4 (ribosome biosynthesis protein NOC4)
- CEF1 (Cef1p)
- SMT3 (SUMO family protein SMT3)
- CPR6 (peptidylprolyl isomerase CPR6)
- GIS2 (mRNA-binding translational activator GIS2)
- RRP12 (mRNA-binding protein RRP12)
- PRP40 (snoRNA-splicing protein PRP40)
- GID7 (glucose-induced degradation complex subunit GID7)
- VID30 (glucose-induced degradation complex subunit VID30)
- LAS1 (rRNA-processing protein LAS1)
- SYF1 (mRNA splicing protein SYF1)
- BRE5 (Bre5p)
- RLP7 (Rlp7p)
- ORC1 (origin recognition complex subunit 1)
- ENP1 (snoRNA-binding rRNA-processing protein ENP1)
- TPD3 (protein phosphatase 2A structural subunit TPD3)
- CDC55 (protein phosphatase 2A regulatory subunit CDC55)
- DHH1 (DExD/H-box ATP-dependent RNA helicase DHH1)
- TSR1 (small subunit rRNA maturation protein TSR1)
- TRM112 (RNA methylation protein TRM112)
- NAB2 (mRNA-binding protein NAB2)
- RPF2 (rRNA-binding ribosome biosynthesis protein RPF2)
- HMO1 (Hmo1p)
- NOP58 (RNA-processing protein NOP58)
- DBP8 (ATP-dependent RNA helicase DBP8)
- VID24 (glucose-induced degradation complex subunit VID24)
- TIF35 (translation initiation factor eIF3 core subunit g)
- PRP3 (U4/U6-U5 snRNP complex subunit PRP3)
- SNU114 (U5 snRNP GTPase SNU114)
- UTP22 (rRNA-processing protein UTP22)
- NOP14 (snoRNA-binding rRNA-processing protein NOP14)

Set: RPS17A
